GO term: G-quadruplex DNA binding
Species: Homo sapiens
Database: Gene Ontology annotations
Description: Binding to G-quadruplex DNA structures, in which groups of four guanines adopt a flat, cyclic Hoogsteen hydrogen-bonding arrangement known as a guanine tetrad. The stacking of guanine tetrads results in G-quadruplex DNA structures. G-quadruplex DNA can form under physiological conditions from some G-rich sequences, such as those found in telomeres, immunoglobulin switch regions, gene promoters, fragile X repeats, and the dimerization domain in the human immunodeficiency virus (HIV) genome.
Identifier: GO:0051880
Synonyms: G quadruplex DNA binding; G quartet DNA binding; G-DNA binding; G-quartet DNA binding; quadruplex DNA binding; tetraplex DNA binding
Parent terms: is a DNA binding
Child terms with annotated genes: telomeric G-quadruplex DNA binding (2)
Aspect: molecular function
Evidence codes: IBA biological aspect of ancestor; IDA direct assay; IEA electronic annotation; ISS sequence or structural similarity

Genes annotated directly (10):
- BLM (BLM RecQ like helicase): enables, IDA PMID:11433031; IDA (part of telomere maintenance) PMID:11735402
- CNBP (CCHC-type zinc finger nucleic acid binding protein): enables, IDA PMID:23774591
- DDX11 (DEAD/H-box helicase 11): enables, IDA PMID:26503245
- DHX36 (DEAH-box helicase 36): enables, IDA PMID:16150737; IDA PMID:18842585; IDA PMID:21586581; IDA PMID:21993297; 3 more
- LONP1 (lon peptidase 1, mitochondrial): enables, IDA PMID:18174225
- NME2 (NME/NM23 nucleoside diphosphate kinase 2): enables, IDA (has input MYC) PMID:19033359; IDA (has input MYC) PMID:19435876; IDA PMID:25679041
- PIF1 (PIF1 5'-to-3' DNA helicase): enables, IEA
- RAD50 (RAD50 double strand break repair protein): enables, IBA
- WRN (WRN RecQ like helicase): enables, IDA PMID:11433031; IDA (part of telomere maintenance) PMID:11735402
- XRN1 (5'-3' exoribonuclease 1): enables, ISS
